Gene list: pax3
Species: Homo sapiens
Database: Harmonizome dataset GeneRIF Biological Term Annotations
Description: paired box 3. This gene is a member of the paired box (PAX) family of transcription factors. Members of the PAX family typically contain a paired box domain and a paired-type homeodomain. These genes play critical roles during fetal development. Mutations in paired box gene 3 are associated with Waardenburg syndrome, craniofacial-deafness-hand syndrome, and alveolar rhabdomyosarcoma. The translocation t(2;13)(q35;q14), which represents a fusion between PAX3 and the forkhead gene, is a frequent finding in alveolar rhabdomyosarcoma. Alternative splicing results in transcripts encoding isoforms with different C-termini. [provided by RefSeq, Jul 2008] (NCBI Entrez Gene Database, 5077)
Set type: biological term
Association: gene-biological term associations from literature-supported statements describing functions of genes
Measurement: association by literature curation

Genes (31):
- ACOT13 (acyl-CoA thioesterase 13)
- CBX3 (chromobox 3)
- CCND2 (cyclin D2)
- CDKN3 (cyclin dependent kinase inhibitor 3)
- CSNK2A1 (casein kinase 2 alpha 1)
- DUX4L1 (double homeobox 4 like 1 (pseudogene))
- ENG (endoglin)
- FGF2 (fibroblast growth factor 2)
- FOXO1 (forkhead box O1)
- GJA1 (gap junction protein alpha 1)
- GSK3B (glycogen synthase kinase 3 beta)
- HDAC10 (histone deacetylase 10)
- MIR206 (microRNA 206)
- MITF (melanocyte inducing transcription factor)
- MYOG (myogenin)
- NCOA1 (nuclear receptor coactivator 1)
- NOS1 (nitric oxide synthase 1)
- PAX3 (paired box 3)
- PAX7 (paired box 7)
- PCTP (phosphatidylcholine transfer protein)
- PIK3CA (phosphatidylinositol-4,5-bisphosphate 3-kinase catalytic subunit alpha)
- POU3F2 (POU class 3 homeobox 2)
- SIX1 (SIX homeobox 1)
- SOX10 (SRY-box transcription factor 10)
- SOX9 (SRY-box transcription factor 9)
- STAT3 (signal transducer and activator of transcription 3)
- TBX2 (T-box transcription factor 2)
- TBXT (T-box transcription factor T)
- TP53 (tumor protein p53)
- TRIM28 (tripartite motif containing 28)
- WT1 (WT1 transcription factor)
